Organism: Homo sapiens
Source: DisGeNET, curated associations
Class: Pathologic Function

Associated genes (5):
- LEPR (leptin receptor): score 0.30; CTD; 1 papers
- PTGER2 (prostaglandin E receptor 2): score 0.30; CTD; 1 papers
- KL (klotho): score 0.30; CTD; 1 papers
- EHMT2 (euchromatic histone lysine methyltransferase 2): score 0.30; CTD; 1 papers
- TTC19 (tetratricopeptide repeat domain 19): score 0.30; CTD; 1 papers

Disease: Infertility
UMLS: C0021359
